microRNA set: GO0035640 exploration behavior
Species: Mus musculus
Database: miEAA, miRWalk GO mature

microRNAs (5):
- mmu-miR-17-5p
- mmu-miR-205-5p
- mmu-miR-223-3p
- mmu-miR-340-5p
- mmu-miR-34b-5p
